# Gtr1-Gtr2 GTPase complex

Organism: Macaca mulatta
Source: Gene Ontology annotations
Aspect: cellular component
Evidence codes: IBA biological aspect of ancestor; IEA electronic annotation

A heterodimer GTPase complex. In S. cerevisiae, this complex contains Gtr1p and Gtr2p proteins.

Genes annotated directly (4):
- RRAGC (Ras related GTP binding C): part of, IBA; IEA
- RRAGA (Ras related GTP binding A): part of, IBA; IEA
- RRAGB (Ras related GTP binding B): part of, IEA; IBA
- RRAGD (Ras related GTP binding D): part of, IEA; IBA

Identifier: GO:1990131
Parent terms: is a GTPase complex
